Set: PMC9854375-peerj-11-14384-s003.xlsx-Down Pathway2Protein-Gene Name
Species: Homo sapiens
Database: Enrichr library Rummagene signatures
Study: PMC9854375
Set type: gene sets mined from supplementary tables of open-access papers
Resource: https://rummagene.com/

Labelled down (312):
ACAA2, NARS1, HIBCH, BLVRA, PTGES3, CHEK1, BMS1, HADHA, PRDX1, CLTC, RPL21, CAMK2D, PPP3R1, RAN, PUF60, LMAN1, GFPT1, CAPZA2, PIP4K2B, EP300, RPS20, PSMA6, H3C13, ENO1, NUP62,
PRKDC, SNX6, IMPDH2, HNRNPM, WDR5, THOC2, CTNND1, FEN1, HSPA4, PSMD6, NDUFA8, ALDH1A3, DYNC1H1, MET, IQGAP2, PRKAR2A, RBBP5, AGPS, COX17, KMT2C, AARS1, GTPBP4, XPO5, RPS9, HMGCS1,
EIF3I, ARHGEF7, PAICS, HSP90AA1, DLD, HNRNPUL1, IDH1, SEPTIN7, FABP5, ADSL, LIG1, BLM, ACP1, HNRNPU, FASN, EEF2, HSPA9, ALDOA, MRPS12, PSMC4, CAPN1, VCL, UBE2I, ATP6V1E1, RPS4X,
ITGB4, RPL35A, PRPF8, CLIP1, SEPHS1, BAG2, GARS1, HMGB1, RANBP1, SP100, DNAH3, NSDHL, H3C15, MCM6, FLNA, RANBP2, EIF4G1, DSP, DAZAP1, H3C14, EIF1AY, FABP5P3, TST, PRDX5, HMOX2,
CTPS1, CAPZB, ALDH6A1, ACAT1, STIP1, PRKCA, HSPA4L, CDC42, HDAC1, PSMD1, SYMPK, PGD, HNRNPA3, UBE2L5, RPS11, STAG2, ACLY, TXNRD1, SEC61B, H2AX, GNAS, H3-5, MECR, CTNNA1, PPT1,
GART, PPP1R1B, RAD50, IGF2R, EMG1, GALNT3, PAFAH1B1, NUMB, NNT, RPN1, FHL2, PPIA, H3-3A, ARFGAP2, MIF, RPL11, BPNT1, SOX9, MLKL, VAPA, CYFIP1, HADHB, PDHB, UXS1, CTSZ,
RELA, HUWE1, HMGCS2, UBE2L3, GATM, MLLT1, ADH5, ACADVL, NCOA2, SORD, HSP90AA4P, CUL3, PDIA3, EIF3H, DCTN5, RPEL1, AP1B1, UBA52, FIP1L1, IFI30, KLC2, RARS1, BUB3, MTHFD1, RPE,
VPS35, KMT2B, ALDH2, RPS5, EIF3J, ECH1, DDX39B, PDPK2P, UBE2Z, AHCY, XPO1, ATG3, AHR, DNM2, UBE2V2, ZFYVE16, P4HB, ATP6V1A, EIF1, MYO6, PPP2CA, PYGB, CANX, PRKAR1A, SPTAN1,
EIF2B3, SMS, RPL19, SERPINB5, SNRPC, RRM1, UBE2M, GGCT, KIF5B, PFN1, OGDH, GALE, CFL1, SEPHS2, POLR1B, UBA2, ABI1, PGK1, PDCD6IP, ACTG1, GEMIN5, RB1, PDHA1, XRCC6, SRPRB,
ACTR3, RPL17, CBR1, MTREX, GTF2I, SKP1, ASS1, RAB1A, AHCYL1, RPS14, RPL27, NOP58, VDAC2, STRAP, RPL3, CCDC6, RPL34, GSPT1, PCBP1, NT5C, CHMP1A, RPS3A, GSR, SEC31A, UGP2,
SUCLA2, STAT1, MYH9, UTP15, MACROH2A1, ACO1, FBL, NUCLEOLIN, SBDS, DFFA, ME1, ATP6V1B2, FLNB, TKT, SMC3, CPT2, SAE1, UPF1, ASPH, TXNDC5, IDH3A, EIF1AX, KDM3A, NANS, PPA2,
SEC13, ALG5, GMDS, SHMT2, RHOA, PIP4K2C, PSMD11, DHX15, RPL18, HSP90AB3P, SRRM1, TLN1, HSP90AB1, PARK7, SCRIB, ITPR3, RACK1, PSMC3, TOP2B, PDPK1, PKM, PTPN11, DDX5, ARPC1B, PPP1CA,
DNMT1, AKR1B1, VAPB, GANAB, HMGCL, MSH6, VDAC3, PPP2R5D, DDX46, PFN2, DCTN1, XRN2
